regulation of oxidative stress-induced intrinsic apoptotic signaling pathway
Homo sapiens, Harmonizome dataset GO Biological Process Annotations

Any process that modulates the frequency, rate or extent of an oxidative stress-induced intrinsic apoptotic signaling pathway. (Gene Ontology, GO_1902175)

Link: http://amigo.geneontology.org/amigo/term/GO:1902175
Set type: biological process
Association: gene-biological process associations from curated gene annotations
Measurement: association by literature curation

Genes (28):
HIF1A, HTRA2, NME5, TRAP1, VNN1, PDILT, SOD1, PDIA2, BAG5, MAPK7, NFE2L2, P4HB, FBXW7, HSPB1, NOL3, INS, PRKN, AKT1, SIRT1, PINK1, MCL1, NOX1, SFPQ, GPX1, SOD2,
NONO, PARK7, UBQLN1
